Organism: Homo sapiens
Source: Harmonizome dataset GeneRIF Biological Term Annotations
Set type: biological term
Association: gene-biological term associations from literature-supported statements describing functions of genes
Measurement: association by literature curation

Genes (72):
TP53, PECAM1, TRAK1, TERT, MAOB, TNFSF13, MAPK14, BID, TSHR, KLK3, ANKS6, HBB, MMP26, NUCB2, ZFP36L1, F3, PMEL, CCR2, FGG, DISC1, GABRG2, CIB1, ETS1, CD69, SENP6,
MLH1, FGB, PRKCI, PTPN1, IGF1R, SMN1, TNFSF13B, PRKG1, HPN, RHOT1, SMN2, RNR2, GABRB2, SP1, CASR, DNM1L, EDN1, ACP3, FGA, FGFR2, HIF1AN, ITGA2B, SOCS3, PTPN11, CLINT1,
PGK1, GABRA1, SUMO2, DYNLL1, DNAJB11, GARS1, NRXN3, LRRK2, SIGMAR1, PLA2G10, ANKS3, MAP3K3, KRAS, MMP9, CFTR, CDC34, GNLY, HP, NFE2L2, PTPN6, HBA1, C9orf72

Gene list: details
